# PD134136

Organism: Homo sapiens
Source: Probes & Drugs

Targets (5):
- ROCK1 (Rho associated coiled-coil containing protein kinase 1): biochemical pActivity 7.32
- CDK2 (cyclin dependent kinase 2): biochemical pActivity 5.89
- CDC7 (cell division cycle 7): biochemical pActivity 8.82
- CCNE1 (cyclin E1): biochemical pActivity 5.89
- DBF4 (DBF4-CDC7 kinase regulatory subunit): biochemical pActivity 8.82
